# Gfi1 (growth factor independent 1 transcription repressor) (part 2 of 4)

Organism: Mus musculus
Source: TFLink, small- and large-scale evidence

Targets, continued:
Dynlt1, Dynlt2b, Dynlt3, Dynlt4, Dynlt5, Dyrk1a, Dyrk1b, Dyrk2, Dyrk3, Dyrk4, Dysf, Dzank1, Dzip1, Dzip1l, Dzip3, E030030I06Rik, E130114P18Rik, E130116L18Rik, E2f1, E2f2, E2f3, E2f4, E2f5, E2f6, E2f7,
E2f8, E4f1, Eaf1, Eaf2, Eapp, Ears2, Ebag9, Ebf1, Ebf2, Ebf3, Ebf4, Ebi3, Ebna1bp2, Ebpl, Ecd, Ece1, Ece2, Ecel1, Ech1, Echdc1, Echdc2, Echdc3, Echs1, Eci1, Eci2,
Eci3, Ecm1, Ecpas, Ecscr, Ecsit, Ect2, Ect2l, Edar, Edaradd, Edc3, Edc4, Edem1, Edem2, Edem3, Edf1, Edil3, Edn1, Edn3, Ednrb, Edrf1, Eea1, Eed, Eef1a1, Eef1a2, Eef1akmt1,
Eef1akmt2, Eef1akmt3, Eef1akmt4, Eef1b2, Eef1d, Eef1e1, Eef1g, Eef2, Eef2k, Eef2kmt, Eefsec, Eeig1, Eeig2, Eepd1, Efcab10, Efcab11, Efcab12, Efcab14, Efcab3, Efcab5, Efcab6, Efcab7, Efcab8, Efcab9, Efcc1,
Efemp1, Efemp2, Efhb, Efhc1, Efhd1, Efhd2, Efl1, Efna1, Efna2, Efna3, Efna5, Efnb1, Efnb2, Efr3a, Efr3b, Eftud2, Egf, Egfem1, Egfl7, Egflam, Egfr, Egln1, Egln2, Egln3, Egr1,
Egr2, Egr3, Egr4, Ehbp1, Ehbp1l1, Ehd1, Ehd2, Ehd3, Ehd4, Ehf, Ehhadh, Ehmt1, Ehmt2, Ei24, Eid1, Eid2, Eid2b, Eif1, Eif1a, Eif1ad, Eif1ax, Eif1b, Eif2a, Eif2ak1, Eif2ak2,
Eif2ak3, Eif2ak4, Eif2b1, Eif2b2, Eif2b3, Eif2b4, Eif2b5, Eif2d, Eif2s1, Eif2s2, Eif2s3x, Eif2s3y, Eif3a, Eif3b, Eif3c, Eif3d, Eif3e, Eif3f, Eif3g, Eif3h, Eif3i, Eif3j1, Eif3j2, Eif3k, Eif3l,
Eif3m, Eif4a1, Eif4a2, Eif4a3, Eif4a3l1, Eif4b, Eif4e, Eif4e2, Eif4e3, Eif4ebp1, Eif4ebp2, Eif4enif1, Eif4g1, Eif4g2, Eif4g3, Eif4h, Eif5, Eif5a, Eif5a2, Eif5b, Eif6, Eipr1, Elac1, Elac2, Elane,
Elapor1, Elapor2, Elavl1, Elavl2, Elavl3, Elavl4, Elf1, Elf2, Elf3, Elf4, Elf5, Elfn1, Elfn2, Elk1, Elk3, Elk4, Ell, Ell2, Ell3, Elmo1, Elmo2, Elmo3, Elmod1, Elmod2, Elmod3,
Eln, Eloa, Elob, Eloc, Elof1, Elovl1, Elovl2, Elovl3, Elovl4, Elovl5, Elovl6, Elovl7, Elp1, Elp2, Elp3, Elp4, Elp5, Elp6, Emb, Emc1, Emc10, Emc2, Emc3, Emc4, Emc6,
Emc7, Emc8, Emc9, Emd, Eme1, Eme2, Emg1, Emid1, Emilin1, Emilin2, Emilin3, Eml1, Eml2, Eml3, Eml4, Eml5, Eml6, Emp1, Emsy, Emx1, Emx2, En1, En2, Enah, Enc1,
Endod1, Endog, Endou, Endov, Eng, Engase, Enho, Enkd1, Enkur, Eno1, Eno2, Eno3, Eno4, Enoph1, Enox1, Enox2, Enpp1, Enpp4, Enpp5, Enpp6, Ensa, Enthd1, Entpd1, Entpd3, Entpd5,
Entpd6, Entpd7, Entpd8, Entr1, Entrep1, Entrep3, Eny2, Eogt, Eomes, Ep300, Ep400, Epas1, Epb41, Epb41l1, Epb41l2, Epb41l4a, Epb41l4b, Epb41l5, Epb42, Epc1, Epc2, Epg5, Epha1, Epha10, Epha2,
Epha3, Epha5, Epha6, Epha7, Epha8, Ephb1, Ephb2, Ephb3, Ephb4, Ephb6, Ephx1, Ephx2, Ephx3, Ephx4, Epm2a, Epm2aip1, Epn1, Epn2, Epn3, Epo, Epop, Epor, Eprs1, Eps15, Eps15l1,
Eps8, Eps8l1, Eps8l2, Epsti1, Eral1, Erap1, Erbb2, Erbb3, Erbb4, Erbin, Erc1, Ercc1, Ercc2, Ercc3, Ercc4, Ercc5, Ercc6, Ercc6l, Ercc6l2, Ercc8, Ereg, Erfe, Erg, Erg28, Ergic1,
Ergic2, Ergic3, Erh, Eri1, Eri2, Eri3, Erich1, Erich2, Erich5, Erich6, Erlec1, Erlin1, Erlin2, Erln, Ermp1, Ern1, Ero1a, Ero1b, Erp27, Erp29, Erp44, Errfi1, Esam, Esco1, Esco2,
Esd, Esf1, Espl1, Espn, Espnl, Esr1, Esr2, Esrp1, Esrp2, Esrra, Esrrb, Esrrg, Ess2, Esyt1, Esyt2, Esyt3, Etaa1, Etf1, Etfa, Etfb, Etfbkmt, Etfdh, Etfrf1, Ethe1, Etl4,
Etnk1, Etnk2, Etnppl, Ets1, Ets2, Etv1, Etv2, Etv3, Etv4, Etv5, Etv6, Eva1a, Eva1b, Eva1c, Evc, Evc2, Evi2a, Evi2b, Evi5, Evi5l, Evl, Evpl, Evx1, Ewsr1, Exd1,
Exd2, Exo1, Exo5, Exoc1, Exoc2, Exoc3, Exoc3l, Exoc3l2, Exoc3l4, Exoc4, Exoc5, Exoc6, Exoc6b, Exoc7, Exoc8, Exog, Exosc1, Exosc2, Exosc3, Exosc4, Exosc5, Exosc7, Exosc8, Exosc9, Exph5,
Ext1, Ext2, Extl1, Extl2, Extl3, Eya1, Eya2, Eya3, Ezh1, Ezh2, Ezr, F10, F11r, F2, F2r, F2rl1, F2rl2, F2rl3, F3, F5, F7, F8, Fa2h, Faah, Faap100,
Faap20, Faap24, Fabp1, Fabp12, Fabp5, Fadd, Fads1, Fads2, Fads6, Faf1, Faf2, Fah, Fahd1, Fahd2a, Faim, Faim2, Faiml, Fam107b, Fam110a, Fam110b, Fam110c, Fam111a, Fam114a1, Fam114a2, Fam117a,
Fam117b, Fam120a, Fam120b, Fam120c, Fam124a, Fam131a, Fam131b, Fam131c, Fam133b, Fam135a, Fam13a, Fam13b, Fam13c, Fam149b, Fam151a, Fam151b, Fam161a, Fam161b, Fam162a, Fam162b, Fam163a, Fam163b, Fam167a, Fam168a, Fam168b,
Fam169a, Fam169b, Fam171a1, Fam171a2, Fam171b, Fam174a, Fam174c, Fam178b, Fam181b, Fam184a, Fam185a, Fam186a, Fam187b, Fam193a, Fam193b, Fam199x, Fam204a, Fam20a, Fam20b, Fam20c, Fam216a, Fam217a, Fam217b, Fam219a, Fam219b,
Fam220a, Fam221a, Fam221b, Fam222a, Fam222b, Fam227a, Fam227b, Fam228a, Fam228b, Fam229b, Fam234a, Fam234b, Fam237b, Fam241a, Fam241b, Fam25a, Fam32a, Fam3a, Fam3b, Fam3c, Fam3d, Fam43a, Fam43b, Fam47e, Fam50a,
Fam53a, Fam53b, Fam53c, Fam72a, Fam76a, Fam76b, Fam78a, Fam81a, Fam89a, Fam89b, Fam8a1, Fam90a1b, Fam91a1, Fam98a, Fam98b, Fam98c, Fan1, Fanca, Fancb, Fancc, Fancd2, Fance, Fancf, Fancg, Fanci,
Fancl, Fank1, Far1, Far2, Farp1, Farp2, Fars2, Farsa, Farsb, Fas, Fasn, Fastk, Fastkd1, Fastkd2, Fastkd3, Fastkd5, Fat1, Fat4, Fau, Faxc, Fbf1, Fbh1, Fbl, Fblim1, Fbll1,
Fbln1, Fbln2, Fbln5, Fbln7, Fbn1, Fbp1, Fbp2, Fbrs, Fbrsl1, Fbxl12, Fbxl13, Fbxl14, Fbxl15, Fbxl16, Fbxl17, Fbxl18, Fbxl19, Fbxl2, Fbxl20, Fbxl21, Fbxl3, Fbxl4, Fbxl5, Fbxl6, Fbxl7,
Fbxl8, Fbxl9, Fbxo10, Fbxo11, Fbxo17, Fbxo2, Fbxo21, Fbxo22, Fbxo24, Fbxo25, Fbxo27, Fbxo28, Fbxo3, Fbxo30, Fbxo31, Fbxo32, Fbxo33, Fbxo34, Fbxo36, Fbxo38, Fbxo39, Fbxo4, Fbxo40, Fbxo42, Fbxo43,
Fbxo44, Fbxo45, Fbxo46, Fbxo47, Fbxo48, Fbxo5, Fbxo6, Fbxo7, Fbxo8, Fbxo9, Fbxw10, Fbxw11, Fbxw17, Fbxw2, Fbxw4, Fbxw5, Fbxw7, Fbxw8, Fbxw9, Fcer1g, Fcer2a, Fcf1, Fcgbp, Fcgr1, Fcgr2b,
Fcgr3, Fcgrt, Fcho1, Fcho2, Fchsd1, Fchsd2, Fcmr, Fcor, Fcrl1, Fcrl5, Fcrlb, Fcsk, Fdft1, Fdps, Fdx1, Fdx2, Fdxacb1, Fdxr, Fech, Fem1a, Fem1b, Fem1c, Fen1, Fer, Fer1l4,
Fer1l5, Fermt2, Fermt3, Ferry3, Fes, Fetub, Fez1, Fez2, Fezf1, Ffar2, Ffar3, Ffar4, Fgd1, Fgd2, Fgd3, Fgd4, Fgd5, Fgd6, Fgf1, Fgf10, Fgf11, Fgf13, Fgf14, Fgf15, Fgf17,
Fgf18, Fgf2, Fgf20, Fgf21, Fgf5, Fgf7, Fgf9, Fgfr1, Fgfr1op2, Fgfr2, Fgfr3, Fgfr4, Fgfrl1, Fgg, Fggy, Fgr, Fh1, Fhad1, Fhdc1, Fhip1a, Fhip1b, Fhip2a, Fhip2b, Fhit, Fhl1,
Fhl2, Fhl3, Fhl4, Fhod1, Fhod3, Fibcd1, Fibp, Ficd, Fig4, Fign, Fignl1, Filip1, Filip1l, Fimp1, Fip1l1, Fis1, Fitm2, Fiz1, Fkbp10, Fkbp11, Fkbp14, Fkbp15, Fkbp1a, Fkbp1b, Fkbp2,
Fkbp3, Fkbp4, Fkbp5, Fkbp6, Fkbp7, Fkbp8, Fkbpl, Fkrp, Fktn, Flcn, Flg2, Fli1, Flii, Flna, Flnb, Flot1, Flot2, Flrt2, Flrt3, Flt1, Flt3l, Flt4, Flvcr1, Flvcr2, Flywch1,
Flywch2, Fmc1, Fmn1, Fmnl1, Fmnl2, Fmnl3, Fmo1, Fmo5, Fmr1, Fn1, Fn3k, Fn3krp, Fnbp1, Fnbp1l, Fnbp4, Fndc1, Fndc10, Fndc11, Fndc3a, Fndc3b, Fndc4, Fndc5, Fndc7, Fndc8, Fnip1,
Fnip2, Fnta, Fntb, Focad, Fos, Fosb, Fosl1, Fosl2, Foxa1, Foxa3, Foxb1, Foxb2, Foxc1, Foxc2, Foxd1, Foxd2, Foxe1, Foxi1, Foxi2, Foxi3, Foxj1, Foxj2, Foxj3, Foxk1, Foxk2,
Foxl2, Foxl3, Foxm1, Foxn1, Foxn2, Foxn3, Foxn4, Foxo1, Foxo3, Foxo4, Foxo6, Foxp1, Foxp2, Foxp3, Foxp4, Foxq1, Foxr1, Foxred1, Foxred2, Fpgs, Fpgt, Fpr1, Fra10ac1, Fras1, Frat1,
Frat2, Frem1, Frem3, Frg1, Frg2f1, Frk, Frmd4a, Frmd4b, Frmd5, Frmd6, Frmd8, Frmpd1, Frs2, Frs3, Fry, Fryl, Frzb, Fscn1, Fsd1, Fsd1l, Fsip1, Fsip2l, Fst, Fstl1, Fstl3,
Fstl5, Ftcd, Ftdc1, Fth1, Ftl1, Fto, Ftsj1, Ftsj3, Fubp1, Fubp3, Fuca1, Fuca2, Fundc1, Fundc2, Fuom, Furin, Fus, Fut1, Fut10, Fut2, Fut2b, Fut4, Fut7, Fut8, Fut9,
Fuz, Fv1, Fxn, Fxr1, Fxr2, Fxyd1, Fxyd2, Fxyd4, Fxyd5, Fxyd7, Fyb1, Fyb2, Fyco1, Fyn, Fyttd1, Fzd1, Fzd2, Fzd3, Fzd4, Fzd5, Fzd7, Fzd9, Fzr1, G0s2, G2e3,
G3bp1, G3bp2, G430095P16Rik, G6pc1, G6pc3, G6pdx, Gaa, Gab1, Gab2, Gab3, Gabarap, Gabarapl1, Gabarapl2, Gabbr1, Gabpa, Gabpb1, Gabpb2, Gabra2, Gabra4, Gabrb1, Gabrb3, Gabrd, Gabrg3, Gabrq, Gabrr2,
Gad1, Gad2, Gadd45a, Gadd45b, Gadd45g, Gadl1, Gak, Gal, Galc, Gale, Galk1, Galk2, Galns, Galnt1, Galnt10, Galnt11, Galnt12, Galnt13, Galnt14, Galnt15, Galnt17, Galnt18, Galnt2, Galnt3, Galnt4,
Galnt6, Galnt7, Galnt9, Galp, Galr1, Galr2, Galr3, Galt, Gamt, Gan, Ganab, Ganc, Gapdh, Gapdhs, Gapvd1, Gar1, Garem1, Garin1a, Garin3, Garin5a, Garnl3, Garre1, Gars1, Gart, Gas1,
Gas2, Gas2l1, Gas2l2, Gas2l3, Gas7, Gask1a, Gata2, Gata3, Gata3os, Gata3un, Gata4, Gata5, Gatad1, Gatad2a, Gatad2b, Gatb, Gatc, Gatd1, Gatd3a, Gatm, Gba1, Gba2, Gbe1, Gbf1, Gbp11,
Gbp4, Gbp5, Gbp9, Gbx1, Gbx2, Gca, Gcat, Gcc1, Gcc2, Gcdh, Gcfc2, Gcgr, Gch1, Gchfr, Gck, Gckr, Gclc, Gclm, Gcn1, Gcnt1, Gcnt2, Gcnt4, Gcnt7, Gcsam, Gcsh,
Gda, Gdap1, Gdap1l1, Gdap2, Gde1, Gdf1, Gdf10, Gdf15, Gdf6, Gdf9, Gdi1, Gdi2, Gdnf, Gdpd1, Gdpd4, Gdpd5, Gdpgp1, Gem, Gemin2, Gemin4, Gemin5, Gemin6, Gemin7, Gemin8, Gen1,
Get1, Get4, Gfap, Gfer, Gfi1b, Gfm1, Gfm2, Gfod1, Gfod2, Gfpt1, Gfpt2, Gfra1, Gfra2, Gfra3, Gfra4, Gfus, Gga1, Gga2, Gga3, Ggact, Ggct, Ggcx, Ggh, Ggn, Ggnbp1,
Ggnbp2, Ggps1, Ggt1, Ggt5, Ggt6, Ggt7, Ggta1, Gh, Ghitm, Ghr, Ghrhr, Ghsr, Gid4, Gid8, Gigyf2, Gimap1, Gimap4, Gimap7, Gimap9, Gin1, Ginm1, Gins1, Gins2, Gins3, Gins4,
Gipc1, Gipc2, Gipc3, Gipr, Git1, Git2, Gja3, Gja4, Gjb3, Gjb6, Gjc1, Gjd2, Gk, Gk5, Gkap1, Gla, Glb1, Glb1l, Glb1l2, Glcci1, Glce, Gldc, Gldn, Gle1, Glg1,
Gli1, Gli2, Gli3, Glipr1, Glipr1l2, Glipr2, Glis1, Glis2, Glis3, Glmn, Glmp, Glo1, Glod4, Glp1r, Glra1, Glrp1, Glrx2, Glrx3, Glrx5, Gls, Gls2, Glt28d2, Glt6d2, Glt8d1, Glt8d2,
Gltp, Glud1, Glul, Glyr1, Gm10032, Gm10135, Gm10190, Gm10271, Gm10295, Gm10306, Gm10308, Gm10382, Gm10392, Gm10401, Gm1043, Gm10447, Gm10549, Gm10642, Gm10643, Gm10644, Gm10654, Gm10699, Gm10715, Gm10717, Gm10718,
Gm10719, Gm10720, Gm10722, Gm10762, Gm10775, Gm10778, Gm10800, Gm10840, Gm10941, Gm10961, Gm10964, Gm11042, Gm1110, Gm11149, Gm11168, Gm11175, Gm1123, Gm11444, Gm11541, Gm11627, Gm11733, Gm11939, Gm11983, Gm11992, Gm12258,
Gm12830, Gm13274, Gm13547, Gm136, Gm13889, Gm14137, Gm14190, Gm14325, Gm14548, Gm15446, Gm15517, Gm15557, Gm16181, Gm16253, Gm17087, Gm17268, Gm17304, Gm17324, Gm17349, Gm17387, Gm17416, Gm17428, Gm17535, Gm20379, Gm20390,
Gm20403, Gm20422, Gm20431, Gm20441, Gm20449, Gm20458, Gm20479, Gm20503, Gm20517, Gm20518, Gm20521, Gm20604, Gm20661, Gm20662, Gm20695, Gm20696, Gm20708, Gm20715, Gm21738, Gm21958, Gm21969, Gm21974, Gm21976, Gm21981, Gm21985,
Gm21992, Gm2237, Gm26596, Gm26620, Gm26741, Gm26897, Gm26920, Gm26938, Gm26965, Gm27021, Gm27029, Gm28036, Gm28038, Gm28042, Gm28043, Gm28044, Gm28047, Gm28051, Gm28053, Gm28308, Gm28778, Gm29394, Gm29427, Gm29609, Gm2974,
Gm2a, Gm3336, Gm3604, Gm3625, Gm37240, Gm37388, Gm37988, Gm4131, Gm42420, Gm42669, Gm42791, Gm42878, Gm42906, Gm42957, Gm43552, Gm43720, Gm43738, Gm44503, Gm4491, Gm4553, Gm4707, Gm4791, Gm49342, Gm49486, Gm5089,
Gm5113, Gm5134, Gm5148, Gm527, Gm5444, Gm5447, Gm5464, Gm5468, Gm5475, Gm5617, Gm5941, Gm6569, Gm6658, Gm6899, Gm7008, Gm8113, Gm815, Gm8165, Gm8237, Gm826, Gm973, Gm9776, Gm9821, Gm9837, Gm9903,
Gm9922, Gm9925, Gm9936, Gm9945, Gm9949, Gm9955, Gm9958, Gm9978, Gmcl1, Gmds, Gmeb1, Gmeb2, Gmfb, Gmfg, Gmip, Gmnn, Gmppa, Gmppb, Gmpr, Gmpr2, Gmps, Gna11, Gna12, Gna13, Gna14,
Gna15, Gnai2, Gnai3, Gnal, Gnao1, Gnaq, Gnas, Gnat1, Gnat2, Gnaz, Gnb1, Gnb1l, Gnb2, Gnb3, Gne, Gng10, Gng11, Gng12, Gng13, Gng14, Gng2, Gng4, Gng5, Gng7, Gng8,
Gngt2, Gnl1, Gnl2, Gnl3, Gnl3l, Gnpat, Gnpda1, Gnpda2, Gnpnat1, Gnptab, Gnptg, Gnrh1, Gns, Golga1, Golga2, Golga3, Golga4, Golga5, Golga7, Golgb1, Golim4, Golm1, Golm2, Golph3, Golph3l,
Golt1b, Gon4l, Gon7, Gopc, Gorab, Gorasp1, Gorasp2, Gosr1, Gosr2, Got1, Got2, Gp1ba, Gp1bb, Gp9, Gpaa1, Gpalpp1, Gpam, Gpank1, Gpat2, Gpat3, Gpat4, Gpatch1, Gpatch11, Gpatch2, Gpatch2l,
Gpatch3, Gpatch4, Gpatch8, Gpbar1, Gpbp1, Gpbp1l1, Gpc1, Gpc2, Gpc5, Gpcpd1, Gpd1l, Gpd2, Gper1, Gphn, Gphr, Gpi1, Gpkow, Gpld1, Gpn1, Gpn2, Gpn3, Gpr101, Gpr107, Gpr108, Gpr119,
Gpr12, Gpr132, Gpr135, Gpr137, Gpr137b, Gpr137c, Gpr139, Gpr143, Gpr146, Gpr149, Gpr151, Gpr153, Gpr155, Gpr156, Gpr157, Gpr158, Gpr160, Gpr162, Gpr165, Gpr171, Gpr176, Gpr18, Gpr180, Gpr183, Gpr19,
Gpr25, Gpr27, Gpr3, Gpr35, Gpr37, Gpr37l1, Gpr39, Gpr4, Gpr45, Gpr55, Gpr6, Gpr62, Gpr63, Gpr65, Gpr68, Gpr75, Gpr83, Gpr84, Gpr85, Gprasp1, Gprasp2, Gprasp3, Gprc5b, Gprc5c, Gprin1,
Gprin3, Gps1, Gps2, Gpsm1, Gpsm2, Gpt, Gpt2, Gpx1, Gpx3, Gpx4, Gpx7, Gramd1a, Gramd1b, Gramd1c, Gramd2a, Gramd2b, Gramd4, Grap, Grap2, Grb10, Grb14, Grb2, Grcc10, Greb1, Greb1l,
Grem2, Grep1, Grhl1, Grhl2, Grhl3, Grhpr, Gria1, Gria2, Gria3, Gria4, Grid1, Grid2ip, Grik1, Grik2, Grik4, Grik5, Grin1, Grin2a, Grin2b, Grin2c, Grin2d, Grin3b, Grina, Grip1, Grip2,
Gripap1, Grk1, Grk2, Grk3, Grk4, Grk5, Grk6, Grm1, Grm2, Grm3, Grm4, Grm5, Grm7, Grm8, Grn, Grp, Grpel1, Grpel2, Grsf1, Grwd1, Gsap, Gscdt, Gsdmd, Gsdme, Gse1,
Gsg1, Gsg1l, Gsk3a, Gsk3b, Gskip, Gsn, Gspt1, Gsr, Gss, Gsta2, Gsta4, Gstcd, Gstk1, Gstm1, Gstm4, Gstm5, Gstm6, Gstm7, Gsto1, Gsto2, Gstp1, Gstp2, Gstt1, Gstt2, Gstt3,
Gstz1, Gsx1, Gsx2, Gtf2a1, Gtf2a1l, Gtf2a2, Gtf2b, Gtf2e1, Gtf2e2, Gtf2f1, Gtf2f2, Gtf2h1, Gtf2h2, Gtf2h3, Gtf2h4, Gtf2h5, Gtf2i, Gtf2ird1, Gtf2ird2, Gtf3a, Gtf3c1, Gtf3c2, Gtf3c3, Gtf3c4, Gtf3c5,
Gtf3c6, Gtpbp1, Gtpbp10, Gtpbp2, Gtpbp3, Gtpbp4, Gtpbp6, Gtpbp8, Gtse1, Gtsf1, Guca2b, Gucd1, Gucy1a1, Gucy1a2, Gucy1b1, Gucy1b2, Gucy2c, Guf1, Guk1, Gulp1, Gusb, Gxylt1, Gxylt2, Gyg1, Gypa,
Gypc, Gys1, Gzf1, Gzmm, H13, H1f0, H1f1, H1f10, H1f2, H1f3, H1f4, H1f5, H1f8, H2-Eb1, H2-K1, H2-M10.2, H2-M10.5, H2-M5, H2-Q10, H2-Q6, H2-Q7, H2-T24, H2-T3, H2-T5, H2ac10,
H2ac11, H2ac12, H2ac13, H2ac15, H2ac18, H2ac20, H2ac21, H2ac22, H2ac23, H2ac25, H2ac4, H2ac6, H2ac7, H2ac8, H2aj, H2ax, H2az1, H2az2, H2bc1, H2bc12, H2bc18, H2bc21, H2bc22, H2bc27, H2bc3,
H2bc4, H2bc7, H2bc9, H3-3a, H3c1, H3c2, H4c1, H60b, H6pd, Haao, Habp2, Habp4, Hacd1, Hacd2, Hacd3, Hacd4, Hace1, Hacl1, Hacl2, Hadh, Hadha, Hadhb, Hagh, Haghl, Hal,
Hamp, Hand1, Hand2, Hap1, Hapln1, Hapln2, Hapln3, Hapln4, Harbi1, Hars1, Hars2, Has2, Has3, Haspin, Hat1, Haus1, Haus2, Haus3, Haus4, Haus5, Haus6, Haus7, Haus8, Havcr2, Hax1,
Hba-x, Hbegf, Hbp1, Hbq1a, Hbq1b, Hbs1l, Hc, Hcar1, Hcar2, Hccs, Hcfc1, Hcfc1r1, Hcfc2, Hck, Hcls1, Hcn1, Hcn2, Hcn3, Hcn4, Hcrtr1, Hcrtr2, Hcst, Hdac1, Hdac10, Hdac11,
Hdac4, Hdac5, Hdac6, Hdac7, Hdac8, Hdc, Hddc2, Hddc3, Hdgf, Hdgfl2, Hdgfl3, Hdhd2, Hdhd3, Hdhd5, Hdlbp, Heatr1, Heatr3, Heatr5a, Heatr5b, Heatr6, Hebp1, Hebp2, Heca, Hectd1, Hectd2,
Hectd3, Hectd4, Hecw2, Heg1, Helb, Hells, Helq, Helz, Helz2, Hemk1, Hemk2, Henmt1, Hepacam2, Herc1, Herc2, Herc3, Herc4, Herc6, Herpud1, Herpud2, Hes1, Hes2, Hes5, Hes6, Hes7,
Hesx1, Hexa, Hexb, Hexd, Hexim1, Hexim2, Hey2, Heyl, Hfe, Hfm1, Hgf, Hgfac, Hgh1, Hgs, Hgsnat, Hhat, Hhatl, Hhex, Hhip, Hhipl1, Hibadh, Hibch, Hic1, Hic2, Hid1,
Hif1a, Hif1an, Hif3a, Higd1a, Higd2a, Hikeshi, Hilpda, Hinfp, Hint1, Hint2, Hint3, Hip1, Hip1r, Hipk1, Hipk2, Hipk3, Hipk4, Hira, Hirip3, Hist1h2ap, Hivep1, Hivep2, Hivep3, Hjurp, Hk1,
Hk2, Hk3, Hkdc1, Hlcs, Hlf, Hltf, Hlx, Hmbox1, Hmbs, Hmces, Hmcn1, Hmcn2, Hmg20a, Hmg20b, Hmga1, Hmga2, Hmgb1, Hmgb2, Hmgb3, Hmgcl, Hmgcll1, Hmgcr, Hmgcs1, Hmgcs2, Hmgn1,
Hmgn2, Hmgn3, Hmgn5, Hmgxb3, Hmgxb4, Hmmr, Hmox1, Hmox2, Hmx2, Hmx3, Hnf1b, Hnf4a, Hnrnpa0, Hnrnpa1, Hnrnpa2b1, Hnrnpa3, Hnrnpab, Hnrnpc, Hnrnpd, Hnrnpdl, Hnrnpf, Hnrnph1, Hnrnph2, Hnrnph3, Hnrnpk,
Hnrnpl, Hnrnpll, Hnrnpm, Hnrnpr, Hnrnpu, Hnrnpul1, Hnrnpul2, Hoatz, Hoga1, Homer1, Homer3, Homez, Hook1, Hook2, Hook3, Hopx, Hormad1, Hormad2, Hoxa1, Hoxa10, Hoxa11, Hoxa2, Hoxa3, Hoxa4, Hoxa5,
Hoxa6, Hoxa7, Hoxa9, Hoxb1, Hoxb13, Hoxb4, Hoxb5, Hoxb6, Hoxb7, Hoxb9, Hoxc10, Hoxc12, Hoxc13, Hoxc5, Hoxc6, Hoxc8, Hoxc9, Hoxd1, Hoxd10, Hoxd13, Hoxd9, Hp, Hp1bp3, Hpca, Hpcal1,
Hpcal4, Hpd, Hpdl, Hpf1, Hpgd, Hpgds, Hpn, Hprt1, Hps1, Hps3, Hps4, Hps5, Hps6, Hpse, Hr, Hras, Hrh1, Hrh2, Hrh3, Hrk, Hrob, Hs1bp3, Hs2st1, Hs3st1, Hs3st2,
Hs3st3b1, Hs3st4, Hs3st5, Hs3st6, Hs6st1, Hs6st2, Hs6st3, Hsbp1, Hscb, Hsd11b1, Hsd11b2, Hsd17b10, Hsd17b11, Hsd17b12, Hsd17b14, Hsd17b2, Hsd17b4, Hsd17b7, Hsd17b8, Hsd3b7, Hsdl1, Hsdl2, Hsf1, Hsf2, Hsf4,
Hsh2d, Hsp90aa1, Hsp90ab1, Hsp90b1, Hspa12a, Hspa12b, Hspa13, Hspa14, Hspa1a, Hspa1b, Hspa1l, Hspa2, Hspa4, Hspa4l, Hspa5, Hspa8, Hspa9, Hspb1, Hspb2, Hspb6, Hspb9, Hspbap1, Hspbp1, Hspd1, Hspe1,
Hspg2, Hsph1, Htatip2, Htatsf1, Htr1b, Htr1f, Htr2c, Htr3a, Htr4, Htr5a, Htr7, Htra1, Htra2, Htra3, Htra4, Hunk, Hus1, Hus1b, Huwe1, Hvcn1, Hyal1, Hyal2, Hyal3, Hycc1, Hycc2,
Hydin, Hyi, Hykk, Hyls1, Hyou1, Hypk, Iah1, Iars1, Iars2, Iba57, Ibtk, Ica1, Ica1l, Icam1, Icam2, Icam5, Ice1, Ice2, Icmt, Icos, Icosl, Id2, Id3, Ide, Idh1,
Idh2, Idh3a, Idh3b, Idh3g, Idi1, Idnk, Ido1, Ido2, Ids, Idua, Ier3, Ier3ip1, Ier5l, Iffo1, Iffo2, Ifi205, Ifi207, Ifi211, Ifi30, Ifi35, Ifi44l, Ifih1, Ifit2, Ifit3b, Ifitm1,
Ifitm10, Ifitm3, Ifitm6, Ifitm7, Ifna4, Ifnar1, Ifnar2, Ifnb1, Ifngr1, Ifngr2, Ifrd1, Ifrd2, Ift122, Ift140, Ift172, Ift20, Ift22, Ift25, Ift27, Ift38, Ift43, Ift46, Ift52, Ift54, Ift56,
Ift57, Ift70a2, Ift70b, Ift74, Ift80, Ift81, Ift88, Iftap, Igbp1, Igdcc3, Igf1, Igf1r, Igf2, Igf2bp1, Igf2bp2, Igf2bp3, Igf2r, Igfbp2, Igfbp3, Igfbp4, Igfbp5, Igfbp6, Igfbp7, Igfn1, Ighj1,
Ighj2, Ighmbp2, Ighv1-54, Ighv1-56, Ighv1-62-1, Ighv1-67, Ighv1-69, Ighv2-3, Ighv3-6, Ighv5-4, Ighv7-1, Ighv8-12, Ighv8-2, Ighv8-5, Igkv10-95, Igkv14-126, Igkv2-112, Iglc1, Iglj1, Igll1, Igsf10, Igsf11, Igsf3, Igsf6, Igsf8,
Igsf9, Igsf9b, Igtp, Ihh, Ik, Ikbip, Ikbkb, Ikbke, Ikbkg, Ikzf2, Ikzf3, Ikzf4, Ikzf5, Il10ra, Il10rb, Il11, Il11ra1, Il12a, Il12b, Il12rb1, Il12rb2, Il13, Il13ra1, Il15ra, Il16,
Il17b, Il17c, Il17d, Il17ra, Il17rb, Il17rc, Il17rd, Il17re, Il18r1, Il18rap, Il1a, Il1b, Il1r1, Il1r2, Il1rap, Il1rl1, Il20ra, Il20rb, Il21r, Il23a, Il23r, Il27, Il27ra, Il2rb, Il31,
Il33, Il34, Il36b, Il3ra, Il4, Il4i1, Il4ra, Il6, Il6ra, Il6st, Il7, Il7r, Il9r, Ildr1, Ildr2, Ilf2, Ilf3, Ilk, Ilkap, Ilrun, Immp1l, Immp2l, Immt, Imp3, Imp4,
Impa1, Impa2, Impact, Impdh1, Impdh2, Impg2, Ina, Inafm1, Inafm2, Inava, Inca1, Incenp, Inf2, Ing1, Ing2, Ing3, Ing4, Ing5, Inhbe, Inhca, Inip, Inka1, Inka2, Ino80, Ino80b,
Ino80c, Ino80d, Ino80e, Inpp1, Inpp4a, Inpp4b, Inpp5a, Inpp5b, Inpp5d, Inpp5e, Inpp5f, Inpp5k, Inppl1, Insc, Insig1, Insig2, Insl3, Insl6, Insm1, Insr, Insrr, Ints1, Ints10, Ints11, Ints12,
Ints13, Ints14, Ints2, Ints3, Ints4, Ints5, Ints6, Ints6l, Ints7, Ints8, Ints9, Intu, Invs, Ip6k1, Ip6k2, Ipmk, Ipo11, Ipo13, Ipo4, Ipo5, Ipo7, Ipo8, Ipo9, Ipp, Ippk,
Iqank1, Iqcb1, Iqcc, Iqce, Iqcf3, Iqcg, Iqch, Iqck, Iqgap1, Iqgap2, Iqgap3, Iqsec1, Iqub, Irag1, Irag2, Irak1, Irak1bp1, Irak2, Irak3, Irak4, Ireb2, Irf1, Irf2, Irf2bp1, Irf2bp2,
Irf2bpl, Irf3, Irf4, Irf5, Irf6, Irf7, Irf8, Irf9, Irgm2, Irgq, Irs2, Irs3, Irs4, Irx2, Irx3, Irx5, Irx6, Isca1, Isca2, Iscu, Isg20, Isg20l2, Isl1, Isl2, Islr,
Islr2, Ism1, Ism2, Isoc1, Isoc2a, Isoc2b, Ist1, Isy1, Isyna1, Itch, Itfg1, Itfg2, Itga1, Itga10, Itga11, Itga2, Itga2b, Itga3, Itga4, Itga6, Itga7, Itga8, Itga9, Itgad, Itgal,
Itgav, Itgb1, Itgb1bp1, Itgb2, Itgb2l, Itgb3, Itgb3bp, Itgb4, Itgb5, Itgb7, Itgbl1, Itih1, Itih3, Itih4, Itih5, Itm2b, Itm2c, Itpa, Itpk1, Itpka, Itpkb, Itpkc, Itpr1, Itpr2, Itpr3,
Itprid2, Itprip, Itpripl1, Itpripl2, Itsn1, Itsn2, Ivd, Ivns1abp, Iws1, Izumo1, Izumo2, Izumo4, Jade1, Jade2, Jade3, Jag1, Jag2, Jagn1, Jak1, Jak2, Jak3, Jakmip1, Jakmip3, Jam2, Jam3,
Jaml, Jarid2, Jazf1, Jcad, Jdp2, Jkamp, Jmjd1c, Jmjd4, Jmjd6, Jmjd7, Jmjd8, Jmy, Josd1, Josd2, Jph1, Jph3, Jpt1, Jpt2, Jrk, Jrkl, Jsrp1, Jtb, Jun, Junb, Jup,
Kalrn, Kank1, Kank2, Kank3, Kank4, Kansl1, Kansl1l, Kansl2, Kansl3, Kantr, Kars1, Kat14, Kat2a, Kat2b, Kat5, Kat6a, Kat6b, Kat7, Kat8, Katna1, Katnal1, Katnal2, Katnb1, Katnbl1, Katnip,
Kazald1, Kazn, Kbtbd11, Kbtbd12, Kbtbd2, Kbtbd3, Kbtbd4, Kbtbd6, Kbtbd7, Kbtbd8, Kcmf1, Kcna2, Kcna3, Kcna6, Kcnab1, Kcnab2, Kcnab3, Kcnb1, Kcnb2, Kcnc1, Kcnc2, Kcnc3, Kcnd2, Kcnd3, Kcne1,
Kcne2, Kcne3, Kcng1, Kcng2, Kcng3, Kcnh1, Kcnh2, Kcnh3, Kcnh4, Kcnh6, Kcnh7, Kcnip1, Kcnip2, Kcnip3, Kcnip4, Kcnj10, Kcnj11, Kcnj12, Kcnj2, Kcnj4, Kcnj5, Kcnj8, Kcnk10, Kcnk12, Kcnk13,
Kcnk15, Kcnk16, Kcnk2, Kcnk3, Kcnk5, Kcnk6, Kcnk9, Kcnma1, Kcnmb4, Kcnn1, Kcnn2, Kcnn3, Kcnn4, Kcnq1, Kcnq2, Kcnq3, Kcnq5, Kcns1, Kcns2, Kcns3, Kcnt1, Kcnt2, Kcp, Kctd1, Kctd10,
Kctd11, Kctd12, Kctd12b, Kctd13, Kctd15, Kctd17, Kctd18, Kctd19, Kctd2, Kctd20, Kctd21, Kctd3, Kctd4, Kctd5, Kctd6, Kctd7, Kctd8, Kctd9, Kdelr1, Kdelr2, Kdelr3, Kdf1, Kdg4, Kdm1a, Kdm1b,
Kdm2b, Kdm3a, Kdm3b, Kdm4a, Kdm4b, Kdm4c, Kdm4d, Kdm5a, Kdm5b, Kdm5c, Kdm5d, Kdm6a, Kdm6b, Kdm7a, Kdm8, Kdsr, Keap1, Khdc4, Khdrbs1, Khdrbs2, Khdrbs3, Khk, Khnyn, Khsrp, Kiaa0100,
Kiaa0895, Kidins220, Kif11, Kif12, Kif13a, Kif13b, Kif14, Kif15, Kif16b, Kif17, Kif18a, Kif18b, Kif19a, Kif1a, Kif1b, Kif1c, Kif20a, Kif20b, Kif21a, Kif21b, Kif22, Kif23, Kif24, Kif26a, Kif26b,
Kif28, Kif2a, Kif2c, Kif3a, Kif3b, Kif3c, Kif5b, Kif5c, Kif6, Kif7, Kif9, Kifap3, Kifbp, Kifc1, Kifc2, Kifc3, Kifc5b, Kin, Kirrel1, Kirrel2, Kirrel3, Kiss1r, Kit, Kiz, Klc1,
Klc2, Klc3, Klc4, Klf10, Klf11, Klf13, Klf16, Klf17, Klf2, Klf3, Klf4, Klf5, Klf7, Klf8, Klf9, Klhdc1, Klhdc10, Klhdc2, Klhdc3, Klhdc4, Klhdc8a, Klhdc8b, Klhdc9, Klhl10, Klhl11,
Klhl12, Klhl15, Klhl17, Klhl18, Klhl2, Klhl20, Klhl21, Klhl22, Klhl23, Klhl25, Klhl26, Klhl28, Klhl3, Klhl31, Klhl32, Klhl33, Klhl34, Klhl35, Klhl36, Klhl38, Klhl6, Klhl7, Klhl8, Klhl9, Klk11,
Klk1b5, Klk5, Klk8, Klk9, Klkb1, Klrd1, Klrk1, Kmo, Kmt2a, Kmt2b, Kmt2d, Kmt2e, Kmt5a, Kmt5b, Kmt5c, Knl1, Knop1, Knstrn, Kntc1, Kpna1, Kpna2, Kpna3, Kpna4, Kpna6, Kpna7,
Kpnb1, Kptn, Krabd3, Kras, Krcc1, Kremen1, Kri1, Krit1, Krr1, Krt1, Krt12, Krt13, Krt18, Krt222, Krt28, Krt32, Krt7, Krt80, Krt83, Krt86, Krt87, Krtap10-27, Krtap10-31, Krtap10-34, Krtap10-4,
Krtap11-1, Krtap12-1, Krtap12-22, Krtap15-1, Krtap22-2, Krtap28-10, Krtap28-13, Krtap31-1, Krtap4-7, Krtap6-2, Krtcap2, Krtcap3, Ksr1, Ksr2, Ktn1, Kxd1, Kyat1, Kyat3, L1cam, L1td1, L2hgdh, L3hypdh, L3mbtl1, L3mbtl2, L3mbtl3,
Lacc1, Lactb, Lactb2, Lad1, Lag3, Lage3, Lair1, Lama1, Lama2, Lama3, Lama5, Lamb1, Lamb2, Lamb3, Lamc1, Lamc2, Lamc3, Lamp1, Lamp2, Lamp5, Lamtor1, Lamtor2, Lamtor3, Lamtor4, Lamtor5,
Lancl1, Lancl2, Lap3, Laptm4a, Laptm4b, Laptm5, Large1, Large2, Larp1, Larp1b, Larp4, Larp4b, Larp7, Lars1, Lars2, Las1l, Lasp1, Lat, Lat2, Lats1, Lats2, Lax1, Layn, Lbh, Lbhd1,
Lbhd2, Lbp, Lbr, Lbx1, Lbx2, Lca5, Lca5l, Lcat, Lce3d, Lck, Lclat1, Lcmt1, Lcmt2, Lcn2, Lcn5, Lcn9, Lcor, Lcorl, Lcp1, Lcp2, Lctl, Ldaf1, Ldah, Ldb1, Ldb3,
Ldha, Ldhal6b, Ldhb, Ldhc, Ldhd, Ldlr, Ldlrad2, Ldlrad3, Ldlrad4, Ldlrap1, Lef1, Lefty1, Lefty2, Lekr1, Lemd1, Lemd2, Lemd3, Leng8, Leng9, Leo1, Lepr, Leprot, Leprotl1, Letm1, Letm2,
Letmd1, Lfng, Lgals1, Lgals12, Lgals3, Lgals3bp, Lgals4, Lgals8, Lgals9, Lgalsl, Lgi1, Lgi2, Lgi3, Lgi4, Lgmn, Lgr5, Lgr6, Lhb, Lhcgr, Lhfpl2, Lhfpl5, Lhfpl6, Lhfpl7, Lhpp, Lhx1,
Lhx2, Lhx3, Lhx4, Lhx5, Lhx6, Lhx9, Lias, Liat1, Lif, Lig1, Lig3, Lig4, Lilra6, Lima1, Limch1, Limd1, Limd2, Lime1, Limk1, Limk2, Lims1, Lims2, Lin28a, Lin28b, Lin37,
Lin52, Lin54, Lin7b, Lin7c, Lin9, Lingo1, Lingo2, Lingo3, Lins1, Lipa, Lipe, Lipg, Liph, Lipn, Lipt1, Lipt2, Litaf, Lix1, Lix1l, Lkaaear1, Llgl1, Llgl2, Llph, Lman1, Lman2,
Lman2l, Lmbr1, Lmbr1l, Lmbrd1, Lmbrd2, Lmcd1, Lmf1, Lmf2, Lmln, Lmna, Lmnb1, Lmnb2, Lmntd1, Lmo1, Lmo2, Lmo4, Lmo7, Lmod2, Lmtk2, Lmtk3, Lmx1a, Lnpep, Lnpk, Lnx1, Lnx2,
Lonp1, Lonp2, Lonrf1, Lonrf2, Lonrf3, Loxl3, Loxl4, Lpar1, Lpar2, Lpar3, Lpar5, Lpar6, Lpcat1, Lpcat2, Lpcat3, Lpcat4, Lpgat1, Lpin1, Lpin2, Lpin3, Lpl, Lpp, Lpxn, Lratd1, Lratd2,
Lrba, Lrch1, Lrch2, Lrch3, Lrch4, Lrfn1, Lrfn2, Lrfn4, Lrguk, Lrif1, Lrig1, Lrig2, Lrig3, Lrit1, Lrmda, Lrp1, Lrp10, Lrp11, Lrp12, Lrp1b, Lrp2, Lrp2bp, Lrp3, Lrp4, Lrp5,
Lrp6, Lrp8, Lrpap1, Lrpprc, Lrr1, Lrrc1, Lrrc10, Lrrc10b, Lrrc14, Lrrc15, Lrrc17, Lrrc18, Lrrc2, Lrrc20, Lrrc23, Lrrc24, Lrrc27, Lrrc28, Lrrc3, Lrrc30, Lrrc32, Lrrc34, Lrrc36, Lrrc37, Lrrc37a,
Lrrc39, Lrrc4, Lrrc40, Lrrc41, Lrrc42, Lrrc43, Lrrc45, Lrrc46, Lrrc47, Lrrc49, Lrrc51, Lrrc52, Lrrc56, Lrrc57, Lrrc58, Lrrc59, Lrrc61, Lrrc63, Lrrc66, Lrrc7, Lrrc71, Lrrc73, Lrrc74a, Lrrc74b, Lrrc75a,
Lrrc75b, Lrrc78, Lrrc8a, Lrrc8b, Lrrc8c, Lrrc8d, Lrrc8e, Lrrc9, Lrrcc1, Lrrd1, Lrrfip1, Lrrfip2, Lrriq1, Lrriq3, Lrriq4, Lrrk1, Lrrk2, Lrrn3, Lrrn4cl, Lrrtm1, Lrrtm3, Lrsam1, Lrtm2, Lrwd1, Lsamp,
Lsg1, Lsm1, Lsm10, Lsm11, Lsm12, Lsm14a, Lsm14b, Lsm2, Lsm3, Lsm4, Lsm5, Lsm6, Lsm7, Lsm8, Lsmem1, Lsp1, Lsr, Lss, Lst1, Lta, Lta4h, Ltb4r1, Ltb4r2, Ltbp1, Ltbp2,
Ltbp4, Ltbr, Ltc4s, Ltk, Ltn1, LTO1, Ltv1, Luc7l, Luc7l2, Luc7l3, Lurap1, Luzp1, Luzp2, Lxn, Ly6e, Ly6g, Ly6g6c, Ly6g6d, Ly6k, Ly6m, Ly75, Ly86, Ly9, Ly96, Lyar,
Lyg1, Lyl1, Lyn, Lynx1, Lypd1, Lypd10, Lypd11, Lypd2, Lypd3, Lypd4, Lypd5, Lypd6, Lypd6b, Lypla1, Lypla2, Lyplal1, Lyrm1, Lyrm2, Lyrm4, Lyrm7, Lyrm9, Lyset, Lysmd1, Lysmd2, Lysmd3,
Lysmd4, Lyst, Lyz1, Lyzl4, Lzic, Lztfl1, Lztr1, Lzts1, Lzts2, Lzts3, M6pr, Mab21l2, Mab21l3, Mab21l4, Macf1, Macir, Maco1, Macrod1, Macrod2, Macroh2a1, Mad1l1, Mad2l1, Mad2l1bp, Mad2l2, Madcam1,
Madd, Maea, Maf, Maf1, Mafa, Mafb, Maff, Mafg, Mafk, Magea14, Mageb3, Maged1, Maged2, Magee1, Mageh1, Magi1, Magi2, Magi3, Magix, Magoh, Magohb, Magt1, Maip1, Mak, Mak16,
Mal, Mall, Malsu1, Malt1, Mamdc2, Mamdc4, Maml1, Maml2, Maml3, Mamld1, Mamstr, Man1a, Man1a2, Man1b1, Man1c1, Man2a1, Man2a2, Man2b1, Man2b2, Man2c1, Manba, Manea, Maneal, Manf, Mansc1,
Mansc4, Maoa, Map10, Map1a, Map1b, Map1lc3a, Map1lc3b, Map1s, Map2, Map2k1, Map2k2, Map2k3, Map2k4, Map2k5, Map2k6, Map2k7, Map3k1, Map3k10, Map3k11, Map3k12, Map3k14, Map3k15, Map3k2, Map3k20, Map3k3,
Map3k4, Map3k5, Map3k6, Map3k7, Map3k7cl, Map3k8, Map3k9, Map4, Map4k1, Map4k2, Map4k3, Map4k4, Map4k5, Map6, Map7, Map7d1, Map7d3, Map9, Mapda, Mapk1, Mapk11, Mapk12, Mapk14, Mapk15, Mapk1ip1,
Mapk1ip1l, Mapk3, Mapk4, Mapk6, Mapk7, Mapk8, Mapk8ip2, Mapk8ip3, Mapk9, Mapkap1, Mapkapk2, Mapkapk3, Mapkapk5, Mapkbp1, Mapre1, Mapre2, Mapre3, Mapt, Marchf1, Marchf10, Marchf11, Marchf2, Marchf3, Marchf4, Marchf5,
Marchf6, Marchf7, Marchf8, Marchf9, Marcks, Marcksl1, Marco, Marf1, Mark1, Mark2, Mark3, Mark4, Mars1, Mars2, Marveld1, Marveld2, Marveld3, Mas1, Maskbp3, Masp1, Mast1, Mast2, Mast3, Mast4, Mastl,
Mat2a, Mat2b, Matcap1, Matk, Matn2, Matn3, Matn4, Matr3, Mau2, Mavs, Max, Mb, Mbd2, Mbd3, Mbd4, Mbd5, Mbd6, Mbip, Mbl2, Mblac2, Mbnl1, Mbnl2, Mbnl3, Mboat1, Mboat2,
Mboat7, Mbp, Mbtd1, Mbtps1, Mbtps2, Mc1r, Mc3r, Mc5r, Mcam, Mcat, Mcc, Mccc1, Mccc2, Mcee, Mcemp1, Mcf2, Mcf2l, Mcfd2, Mchr1, Mcidas, Mcl1, Mcm10, Mcm2, Mcm3, Mcm3ap,
Mcm4, Mcm6, Mcm7, Mcm8, Mcmbp, Mcmdc2, Mcoln1, Mcoln2, Mcph1, Mcpt2, Mcpt8, Mcrip1, Mcrip2, Mcrs1, Mctp1, Mctp2, Mcts1, Mcts2, Mcu, Mcub, Mcur1, Mdc1, Mdfi, Mdfic, Mdga1,
Mdh1, Mdh1b, Mdh2, Mdk, Mdm2, Mdm4, Mdn1, Mdp1, Me1, Me2, Mea1, Meaf6, Meak7, Mecom, Mecp2, Mecr, Med1, Med10, Med11, Med12, Med12l, Med13, Med13l, Med14, Med16,
Med17, Med18, Med19, Med20, Med21, Med22, Med24, Med25, Med26, Med27, Med28, Med29, Med30, Med31, Med4, Med6, Med7, Med8, Med9, Medag, Mef2a, Mef2b, Mef2c, Mef2d, Mefv,
Megf10, Megf11, Megf6, Megf8, Megf9, Mei1, Mei4, Meig1, Meikin, Meiob, Meioc, Meiosin, Meis1, Meis2, Meis3, Melk, Meltf, Memo1, Men1, Mepce, Mertk, Mesd, Mest, Met, Metap1,
Metap1d, Metap2, Metrn, Metrnl, Mettl1, Mettl13, Mettl14, Mettl15, Mettl16, Mettl17, Mettl18, Mettl2, Mettl21a, Mettl22, Mettl23, Mettl25, Mettl25b, Mettl26, Mettl27, Mettl28, Mettl3, Mettl4, Mettl5, Mettl6, Mettl8
